Melanocytic Nevus
Homo sapiens, Harmonizome dataset DisGeNET Gene-Disease Associations

A oval and round, colored (usually medium-to dark brown, reddish brown, or flesh colored) lesion. Typically, a melanocytic nevus is less than 6 mm in diameter, but may be much smaller or larger. (Human Phenotype Ontology, HP_0000995)

Link: https://www.disgenet.org/browser/0/1/0/C0027962
Set type: disease
Association: gene-disease associations curated from genetic association studies
Measurement: genetic association by data aggregation from genome-wide association and other genetic association studies

Genes (273):
A2ML1, ABCG2, ADRB2, AKT1, ALCAM, AMACR, AMN, AQP1, AQP3, ARHGAP24, ATP2A2, BAD, BAP1, BCAR1, BCL2, BIRC7, BRAF, CADM1, CARD8, CASP6, CCND1, CD163, CD34, CD44, CDH1,
CDH3, CDK4, CDK6, CDKN1A, CDKN2A, CDKN2B, CHRNA7, CITED1, CKS1B, CLOCK, CLPTM1L, COIL, COL3A1, CREBBP, CSE1L, CTNNB1, CTNNBIP1, CTNND1, CTSD, CXCL8, CYP24A1, DCTN4, DDB2, DDIT3, DICER1,
DMBT1, DNM1, DPH3, DUSP3, EDN1, EED, EGFR, EIF2S1, EIF4E, ELAVL2, EPHB2, ERBB2, ERCC2, ERCC3, ERCC4, ERCC5, ERF, ERVW-1, ESPN, ESR2, ETS1, EZH2, FGF2, FGFR2, FGFR3,
FKBP10, G6PD, GAB2, GABPA, GADD45A, GALK1, GH1, GJB2, GLB1, GNAQ, GPC3, GSN, GTF2H1, GZMB, HCCS, HDAC1, HIF1A, HLA-E, HLA-G, HOXA1, HPS1, HRAS, HSDL1, HSP90AA1, HSPA8,
HSPB1, HSPB2, HSPB3, HTRA1, ICAM1, IFNA1, IFNA13, IFNA17, IFNA2, IGF2, IGFBP7, IL10, IL18, IL1B, IL23A, IRF4, IRF6, ITGAX, KAT6B, KDM5B, KHDC3L, KHDRBS1, KIF20A, KISS1, KIT,
KITLG, KLLN, KRAS, KRT20, LGALS3, LGALS9, LRIT1, LRP2, LYST, LZTR1, MAGEA1, MAGED4, MAGED4B, MAOA, MAP2, MAP2K7, MAPK1, MC1R, MCAM, MCM3AP, METAP2, MIA, MIB1, MITF, MKI67,
MLANA, MMP1, MMP9, MPL, MRAS, MRPL28, MS4A1, MSH2, MT-CO2, MT1A, MTAP, MYB, MYC, NES, NF1, NFE2L2, NGFR, NID1, NLRP7, NME1, NOP14, NOS2, NQO1, NRAS, NRF1,
NRP2, NSDHL, NUP62, NXT1, OCA2, OPN1LW, PAG1, PAM, PARP1, PAX3, PAX4, PAX9, PCBP4, PCNA, PDE4D, PHLDA1, PIK3CA, PKD1, PKM, PLA2G6, PLIN2, PLP2, PLXND1, POT1, PPARG,
PPP1R13L, PRAME, PRKAR1A, PRKCB, PTAFR, PTCH1, PTCH2, PTEN, PTGS2, PTK2B, PTPN11, PYCARD, RAC1, RAF1, RAG2, RASA2, RASSF1, RBM28, RBX1, RECK, RHCE, RIT1, RRAS, RREB1, RTL1,
S100A6, SASS6, SDHB, SDHC, SDHD, SEC23B, SHCBP1, SHOX, SIRT6, SLAMF9, SLC12A9, SLC2A1, SLURP1, SMARCAL1, SOCS1, SOS1, SOS2, SOX10, SPARC, SQSTM1, STK11, STS, SUB1, SUFU, SUZ12,
SYNE1, SYNGAP1, TERT, TFAP2A, TGFBR2, TLR4, TNFRSF11A, TNFRSF11B, TP53, TP63, TP73, TRPM1, TSPAN8, TSPO, TYR, UBE2C, VCAN, VDR, XAF1, XPA, XPC, XRCC3, ZHX2
